# delta DNA polymerase complex

Organism: Sus scrofa
Source: Gene Ontology annotations
Aspect: cellular component
Evidence codes: IBA biological aspect of ancestor; IEA electronic annotation

A multimeric DNA polymerase enzyme complex which differs in composition amongst species; in humans it is a heterotetramer of four subunits of approximately 125, 50, 68 and 12kDa, while in S. cerevisiae, it has three different subunits which form a heterotrimer, and the active enzyme is a dimer of this heterotrimer. Functions in DNA replication, mismatch repair and excision repair.

Genes annotated directly (4):
- POLD1 (DNA polymerase delta 1, catalytic subunit): part of, IBA; IEA
- POLD2 (DNA polymerase delta 2, accessory subunit): part of, IBA; IEA
- POLD3 (DNA polymerase delta 3, accessory subunit): part of, IEA; IBA
- POLD4 (DNA polymerase delta 4, accessory subunit): part of, IBA

Identifier: GO:0043625
Synonyms: delta-DNA polymerase complex
Parent terms: is a DNA polymerase complex; is a nuclear protein-containing complex; part of nuclear replisome
